Organism: Homo sapiens
Source: miEAA, GO Annotations indirect mature

microRNAs (3):
hsa-miR-484 hsa-miR-1260b hsa-miR-92a-3p

microRNA set: histone H3R2 demethylase activity (GO:0033746)
